Organism: Homo sapiens
Source: DisGeNET, curated associations
Class: Disease or Syndrome

Associated genes (28):
- ACTA2 (actin alpha 2, smooth muscle): score 0.30; CTD; 1 papers
- ACTN4 (actinin alpha 4): score 0.30; CTD; 0 papers
- AGT (angiotensinogen): score 0.30; CTD; 1 papers
- COL4A1 (collagen type IV alpha 1 chain): score 0.30; CTD; 2 papers
- CCN2 (cellular communication network factor 2): score 0.30; CTD; 1 papers
- EDN1 (endothelin 1): score 0.30; CTD; 1 papers
- FN1 (fibronectin 1): score 0.30; CTD; 1 papers
- GNAQ (G protein subunit alpha q): score 0.30; CTD; 1 papers
- MPV17 (mitochondrial inner membrane protein MPV17): score 0.30; CTD; 1 papers
- MYH9 (myosin heavy chain 9): score 0.30; CTD; 1 papers
- MYH10 (myosin heavy chain 10): score 0.30; CTD; 1 papers
- MYO1E (myosin IE): score 0.30; CTD; 0 papers
- NOS2 (nitric oxide synthase 2): score 0.30; CTD; 1 papers
- NPHS1 (NPHS1 adhesion molecule, nephrin): score 0.30; CTD; 1 papers
- SERPINE1 (serpin family E member 1): score 0.30; CTD; 1 papers
- PAX2 (paired box 2): score 0.30; CTD; 0 papers
- PCNA (proliferating cell nuclear antigen): score 0.30; CTD; 1 papers
- SPP1 (secreted phosphoprotein 1): score 0.30; CTD; 1 papers
- TGFB1 (transforming growth factor beta 1): score 0.30; CTD; 3 papers
- TRPC6 (transient receptor potential cation channel subfamily C member 6): score 0.30; CTD; 1 papers
- NPHS2 (NPHS2 stomatin family member, podocin): score 0.30; CTD; 1 papers
- APOL1 (apolipoprotein L1): score 0.30; CTD; 0 papers
- ZMPSTE24 (zinc metallopeptidase STE24): score 0.30; CTD; 1 papers
- CD2AP (CD2 associated protein): score 0.30; CTD; 0 papers
- HAVCR1 (hepatitis A virus cellular receptor 1): score 0.30; CTD; 1 papers
- ANLN (anillin, actin binding protein): score 0.30; CTD; 0 papers
- INF2 (inverted formin 2): score 0.30; CTD; 1 papers
- CRB2 (crumbs cell polarity complex component 2): score 0.30; CTD; 0 papers

Disease: Hyalinosis, Segmental Glomerular
UMLS: C0086432
